Organism: Mus musculus
Source: miEAA, miRTarBase mature

microRNAs (9):
mmu-miR-3086-3p mmu-miR-1955-3p mmu-miR-743a-3p mmu-miR-3473c mmu-miR-683 mmu-miR-370-3p mmu-miR-3074-1-3p mmu-miR-714 mmu-miR-743b-3p

microRNA set: Slc5a3
